# GO0004707 map kinase activity

Organism: Mus musculus
Source: miEAA, miRWalk GO mature

microRNAs (17):
mmu-let-7b-5p, mmu-miR-106b-5p, mmu-miR-124-3p, mmu-miR-136-5p, mmu-miR-141-3p, mmu-miR-149-5p, mmu-miR-15a-5p, mmu-miR-17-5p, mmu-miR-200b-3p, mmu-miR-200c-3p, mmu-miR-20a-5p, mmu-miR-26a-5p, mmu-miR-324-3p, mmu-miR-340-5p, mmu-miR-34b-5p, mmu-miR-541-5p, mmu-miR-9-5p
